Ras protein signal transduction (GO:0007265)
Drosophila melanogaster, FlyEnrichr library GO Biological Process GeneRIF Predicted zscore

Set type: genes predicted for the term from their co-expression with genes already linked to it

Genes (47):
dlp RhoGEF2 hop Nup153 enok DIP2 RasGAP1 Rok Girdin Ptp69D kis Fs(2)Ket DCP2 rictor sl Tollo N E(bx) Polr2A Ptp10D CtBP Tnks wnd PlexB sstn
Slik ck shg Sfmbt Top2 kel Nrx-IV dx jvl PlexA gig l(2)gl tkv kug disp ed sdk chif Mi-2 Rme-8 klar psq
